Organism: Bos taurus
Source: Gene Ontology annotations
Aspect: biological process
Evidence codes: IEA electronic annotation

Genes annotated directly (2):
- MUL1 (mitochondrial E3 ubiquitin protein ligase 1): involved in, IEA
- TMEM102 (transmembrane protein 102): involved in, IEA

Further genes annotated to more specific terms (9):
ACAA2, BAK1, CKMT1A, GSK3B, LRRK2, MPV17L, SLC25A5, SLC35F6, TMEM14A

GO term: regulation of mitochondrial outer membrane permeabilization involved in apoptotic signaling pathway
Any process that modulates the frequency, rate or extent of mitochondrial outer membrane permeabilization involved in apoptotic signaling pathway.
Identifier: GO:1901028
Synonyms: regulation of MOMP
Parent terms: is a regulation of mitochondrion organization; is a regulation of mitochondrial membrane permeability; is a regulation of transport
Regulates: regulates mitochondrial outer membrane permeabilization
Child terms with annotated genes: negative regulation of mitochondrial outer membrane permeabilization involved in apoptotic signaling pathway (7); positive regulation of mitochondrial outer membrane permeabilization involved in apoptotic signaling pathway (2)
